Organism: Homo sapiens
Source: Gene Ontology annotations
Aspect: biological process
Evidence codes: IBA biological aspect of ancestor; IEA electronic annotation; IMP mutant phenotype

Genes annotated directly (3):
- HTT (huntingtin): involved in, IMP (occurs in striatum) PMID:21768291; IBA
- LRRK2 (leucine rich repeat kinase 2): involved in, IMP PMID:22012985
- MYH7B (myosin heavy chain 7B): involved in, IEA

Further genes annotated to more specific terms (2):
- PCP4 (Purkinje cell protein 4)
- TREM2 (triggering receptor expressed on myeloid cells 2)

GO term: regulation of CAMKK-AMPK signaling cascade
Any process that modulates the frequency, rate or extent of CAMKK-AMPK signaling cascade.
Identifier: GO:1905289
Parent terms: is a regulation of calcium-mediated signaling
Regulates: regulates CAMKK-AMPK signaling cascade
Child terms with annotated genes: positive regulation of CAMKK-AMPK signaling cascade (3)
